Ribosomal RNAs
Homo sapiens, HGNC gene groups

In molecular biology, ribosomal ribonucleic acid (rRNA) is the RNA component of the ribosome, and is essential for protein synthesis in all living organisms. It constitutes the predominant material within the ribosome, which is approximately 60% rRNA and 40% protein by weight. Ribosomes contain two major rRNAs and 50 or more proteins. The ribosomal RNAs form two subunits, the large subunit (LSU) and small subunit (SSU). The LSU rRNA acts as a ribozyme, catalyzing peptide bond formation. rRNA sequences are widely used for working out evolutionary relationships among organisms, since they are of ancient origin and are found in all known forms of life. References: PMID:32090359.

Identifier: HGNC group 848
Parent terms: subgroup of Non-coding RNAs
Child terms with annotated genes: Mitochondrially encoded ribosomal RNAs (MT-RNR) (2); Cytoplasmic ribosomal RNAs (62)

Mitochondrially encoded ribosomal RNAs (MT-RNR) (2):
MT-RNR1, MT-RNR2

Cytoplasmic ribosomal RNAs (62):
- RNA18SN3 (RNA, 18S ribosomal N3)
- RNA5S8 (RNA, 5S ribosomal 8)
- RNA5S17 (RNA, 5S ribosomal 17)
- RNA28S4 (RNA, 28S ribosomal 4)
- RNA5-8SN3 (RNA, 5.8S ribosomal N3)
- RNA28SN5 (RNA, 28S ribosomal N5)
- RNA5-8S4 (RNA, 5.8S ribosomal 4)
- RNA45SN5 (RNA, 45S pre-ribosomal N5)
- RNA5-8S1 (RNA, 5.8S ribosomal 1)
- RNA45S3 (RNA, 45S pre-ribosomal 3)
- RNA5S12 (RNA, 5S ribosomal 12)
- RNA5-8SN2 (RNA, 5.8S ribosomal N2)
- RNA5S16 (RNA, 5S ribosomal 16)
- RNA28S1 (RNA, 28S ribosomal 1)
- RNA45S1 (RNA, 45S pre-ribosomal 1)
- RNA5-8SN4 (RNA, 5.8S ribosomal N4)
- RNA5S1 (RNA, 5S ribosomal 1)
- RNA5S4 (RNA, 5S ribosomal 4)
- RNA28SN1 (RNA, 28S ribosomal N1)
- RNA45S4 (RNA, 45S pre-ribosomal 4)
- RNA5-8SN1 (RNA, 5.8S ribosomal N1)
- RNA5S6 (RNA, 5S ribosomal 6)
- RNA5-8S2 (RNA, 5.8S ribosomal 2)
- RNA18SN4 (RNA, 18S ribosomal N4)
- RNA18S4 (RNA, 18S ribosomal 4)
- RNA5-8S3 (RNA, 5.8S ribosomal 3)
- RNA45SN3 (RNA, 45S pre-ribosomal N3)
- RNA5S11 (RNA, 5S ribosomal 11)
- RNA45SN2 (RNA, 45S pre-ribosomal N2)
- RNA45SN4 (RNA, 45S pre-ribosomal N4)
- RNR1 (RNA, ribosomal 45S cluster 1)
- RNA5S7 (RNA, 5S ribosomal 7)
- RNA5S14 (RNA, 5S ribosomal 14)
- RNA18S3 (RNA, 18S ribosomal 3)
- RNA5S9 (RNA, 5S ribosomal 9)
- RNA18S2 (RNA, 18S ribosomal 2)
- RNA28S5 (RNA, 28S ribosomal 5)
- RNA45S2 (RNA, 45S pre-ribosomal 2)
- RNA5S3 (RNA, 5S ribosomal 3)
- RNA18SN2 (RNA, 18S ribosomal N2)
- RNA45SN1 (RNA, 45S pre-ribosomal N1)
- RNA28SN2 (RNA, 28S ribosomal N2)
- RNA18SN1 (RNA, 18S ribosomal N1)
- RNA5S15 (RNA, 5S ribosomal 15)
- RNA45S5 (RNA, 45S pre-ribosomal 5)
- RNA5S2 (RNA, 5S ribosomal 2)
- RNA5S5 (RNA, 5S ribosomal 5)
- RNA28SN3 (RNA, 28S ribosomal N3)
- RNR5 (RNA, ribosomal 45S cluster 5)
- RNA5-8S5 (RNA, 5.8S ribosomal 5)
- RNA28S3 (RNA, 28S ribosomal 3)
- RNA18S1 (RNA, 18S ribosomal 1)
- RNA5S10 (RNA, 5S ribosomal 10)
- RNA5-8SN5 (RNA, 5.8S ribosomal N5)
- RNA28SN4 (RNA, 28S ribosomal N4)
- RNR4 (RNA, ribosomal 45S cluster 4)
- RNA18SN5 (RNA, 18S ribosomal N5)
- RNA18S5 (RNA, 18S ribosomal 5)
- RNA28S2 (RNA, 28S ribosomal 2)
- RNA5S13 (RNA, 5S ribosomal 13)
- RNR2 (RNA, ribosomal 45S cluster 2)
- RNR3 (RNA, ribosomal 45S cluster 3)
